Organism: Sus scrofa
Source: TISSUES (Jensen lab), experiments channel; confidence from 1 to 5 (part 3 of 3)
Aspect: BrendaTissueOBO
Further genes annotated only to more specific terms: 1681

Genes annotated directly: confidence 0, Aarhus, continued:
PP2D1, EDRF1, CT55, NHSL1, TPCN2, ESCO1, DNAI2, ZNF584, NFATC2IP, BANP, ZNF646, PELI2, BHLHA15, TEX10, MYBPC3, PRICKLE3, DHX37, DYSF, PPFIA1, PARP8, CTSL, DNAAF2, CPLANE2, STX6, LOC110258620,
ANGPT1, ZFX, RORA, TRPM7, PTGER3, ZNF2, AFF1, EPOR, C1GALT1, PTCD1, RANBP17, MDGA1, PRR16, TMEM247, OMA1, STON2, OSGEP, SRPK3, AP5S1, SGPP1, GLB1L, ZNF652, ABCD1, DSN1, ASB9,
METTL16, GGN, TTLL5, CFAP221, STC1, KCNA4, ALDH1A3, CEP290, BHMT, CDCA7, GLDC, FKBP10, SPG11, RP2, WWOX, NRG2, PLEKHM3, SLC10A1, DBP, BLTP3A, WDCP, MYBPC1, RBAK, SAXO6, SHROOM1,
MBD5, SLC4A11, SEMA6C, CYP19A1, LOC100524144, TTLL9, MTHFD2L, NUP43, TTBK2, HRH4, TNC, NIN, BRF2, LRRC23, LRRC3B, AP5B1, FRMD8, LOC110255172, ZNF496, TMEM201, PLK5, TMEM143, KIF26B, GORAB, NFATC4,
RASL11A, DDX52, INSYN2A, PEAK1, ZKSCAN1-2, SEMA3A, FGF12, EPB41L5, AGO2, TSNAXIP1, KBTBD8, RGS20, RPS27L, LRIF1, ZNF554, PEX12, TFR2, LOC100154179, ARHGAP31, HOOK2, CD248, KLHL4, LDLRAP1, TBPL1, INTS14,
IL17B, LOC100737113, ZNF268, PARP16, APOC2, ASF1A, TAOK1, ASPH, EPG5, MATCAP2, ECM2, MTMR14, SAAL1, LOC100516085, C18orf54, UTP20, DND1, C11orf88, VTCN1, DOT1L, PHF8, NFIL3, PRR14, KCNJ5, LPCAT3,
HAUS5, SRL, ZNF182, FLRT1, LOC100525376, FAM78B, ANKRD24, ATXN7, CEP164, ELMOD2, AFG2B, RDH5, RBM7, PAPOLG, IGFALS, KIRREL1, NUDT11, ORAI1, STYX, STK26, TERT, FBRSL1, KITLG, NOX1, FTSJ3,
SARM1, AGO4, CSKMT, ZNF569, CDKAL1, ACP7, SH3PXD2B, PLEKHD1, HPX, TBC1D2B, LHFPL5, PLEKHA3, METTL15, TMEM168, KPNA5, FZD9, CELF6, KIF7, ZNF70, FAS, SHPRH, ETV2, SPATS2, CCL5, TLR9,
ARHGAP18, ALG2, EPHX3, GK, MAP3K1, SLC25A32, DCHS2, SESN2, PDE3B, ADGRD1, TRUB1, LRRC38, CMKLR1, CCL2, CRABP1, MAML1, MYCL, DIS3, NID1, EBI3, LACTB, CYP4V2, ATM, PPP2R3A, CTHRC1,
LOC100625662, SIRT1, I3LDA9_PIG, SPSB4, TYSND1, POLR3A

Genes annotated directly: confidence 1, FAANG (212):
SERPINB9, RDH10, KNOP1, MRPL12, NGB, TSPAN31, ALPL, HUS1, SULT1A3, LOC110255326, DCTN4, SEC11A, ODC1, GFUS, KLF16, MNAT1, INF2, CPNE2, CRTAP, NUDT1, KCNS3, C1orf54, TRIM52, SETD4, MFNG,
RTP5, ANKRD10, PRMT2, MARK4, POLR1H, HSD11B1, GSPT1, PRMT5, FRAS1, C9, LOC100622849, SLC30A3, C1orf194, LOC100736569, SASH1, PPP1R11, SYF2, CHCHD5, ENOSF1, ADGRA1, LZIC, NUP93, NMB, METTL1, SLC7A11,
UBXN11, OPRL1, APH1A, CDC42EP3, MPV17L2, ADSS1, IGF2, EML1, LPXN, HS3ST1, CCDC127, SGSM2, DEUP1, C2orf76, SLC45A1, ADORA2B, ATPAF2, RPAP3, DPP7, RNH1, TINF2, RGS6, CNIH1, NDUFC2, CTNNBIP1,
LY96, B3GALNT2, TNFRSF1B, HSPB3, VPS35L, NUDT16, HYLS1, IGFBP2, TREM2, STX18, HERC6, TFB2M, DIMT1, PPP1R1C, ERICH1, AVEN, ARHGEF28, IDNK, FBXO25, RNASEH2B, COA7, MICALL1, PCSK1, FIBIN, RAPGEF3,
TNS1, CCL25, SNTG1, GJA4, GMFB, ROPN1L, DAGLB, CDC16, ELOVL5, CCDC32, FAM111A, SUSD3, GLB1, PCBD2, CNTNAP4, KANSL3, GEM, TNFSF13, CIAO2B, RAP1GAP, NR2C2AP, RRP7A, PRELID3B, SAMM50, TRIM13,
ETS2, S100A6, NICN1, NAGA, RABL3, KIF3B, AKR1A1, CORO1A, GARIN5A, LOC100520753, SNX2, RFXANK, GRAMD4, DUSP6, SSBP4, COG4, COL16A1, USP14, RARRES2, TRADD, UQCC1, NLK, ADA2, COCH, MEIOB,
HIRIP3, POLR2F, ALDH1L1, ISCA1, ADIRF, RBMS2, C16orf70, ATP6AP1L, SMDT1, BORCS5, F1RHI4_PIG, CMTM8, AHR, ARHGAP17, LDLR, ANG, PPP1R35, SLC4A3, NDE1, ANAPC4, ENTPD6, MADCAM1, PTK2, RNF114, CNOT10,
FMN2, CISD3, EIF5, TMEM237, PROS1, DENND2B, PDP2, B4GALNT1, TMEM135, C1QTNF1, VAMP3, RPL22L1, CMBL, POLR1G, CDK4, MARCHF9, CYB5R5, WASHC3, I3LBW9_PIG, ARSL, LAMTOR5, SNRPD2, CSF1R, CPM, ERCC2,
KCNQ3, CKM, LOC100516527, TIPE2, TRIP12, N4BP2L2, SH3YL1, BCS1L, SMAD1, TTC33, PFKFB2, IFNAR2

Genes annotated directly: confidence 2, Aarhus (791):
RALY, ARMH4, LENG8, GPRASP3, PRRC2A, TSR2, HNRNPUL2, DDX39B, WSB1, RNF4, BTBD3, RSRC2, SRCIN1, HNRNPA3, MAX, AP3D1, HNRNPM, CRMP1, CCT8, DCTPP1, PLTP, PHC2, RIC3, ST13, SCAF1,
DDB1, FBXO9, FOXO4, ADGRL1, TM9SF2, GPRASP1, TRIM8, CELF4, DDX6, SNAPIN, NPTX1, ARMCX2, JAZF1, HK1, TRAPPC9, FMR1, ERP29, PRKAR1A, GSTM3, HIPK4, SV2B, KCNH3, SZRD1, SAR1A, PRDX1,
DYNLT3, PENK, TTR, SYAP1, CNTF, KCTD2, PPM1B, CALCOCO1, FGF13, CTSA, SAFB, NDUFA1, GRP, SUMO2, XBP1, FXR1, CAPZB, TUBB, FAM102A, SRSF4, SEMA4D, RUVBL1, KAT2B, HNRNPDL, CORO2B,
EIF1, APBB1, GTF2I, OGT, EMC2, NSDHL, GPRIN1, MAST1, ZER1, SLC33A2, EIF1AX, MTCL3, WASF3, TUBGCP2, ACOT13, HDGFL3, F1RN91_PIG, FAM131B, RAP1GAP2, RNF128, CFL2, ZMYND11, RBBP7, SYT7, SYBU,
ELMOD1, VAPB, TACC2, NCL, GRIA3, CUL3, SRP68, LETM1, DTX3, CLSTN3, ATP6V0A1, EFR3A, ZHX1, AGAP3, ATP1B3, SSR1, FAM135B, NFIX, CCT7, PPP1R1B, HUWE1, TCAF1, TRPC4AP, TFG, ANK2,
CAMKK2, WDR82, EIF3L, SEZ6L, NCKAP1, ARHGAP21, FASN, COG1, DIPK1A, TEX2, BAG6, TOMM20, NARS1, GRIPAP1, SRRM2, HSPA4, NSA2, RING1, F1S2I6_PIG, ORMDL2, POLR1D, PCBP4, UBC, YPEL1, PNN,
PCBP1, EIF3D, SEPTIN6, TCEAL1, HNRNPA2B1, CLASP2, SART1, COPS3, CAPN1, SVOP, PI4KA, ZRANB2, CHMP3, SEPTIN4, KIAA0513, CIPC, AKT2, RUSC2, SYNGR1, FBXW5, NBR1, MAOB, WAC, ZNF638, TBC1D10B,
CADPS, GANAB, SRSF11, MEF2D, VBP1, FOXK2, IRF2BP1, VAT1L, CLIP3, STXBP1, EWSR1, UBE2A, ZBTB7A, CCNI, FNBP1, IQSEC1, GLYR1, GNB5, SEZ6L2, HNRNPA1, SMARCA2, TUBB4A, DDR1, A0A286ZTM7_PIG, SF3B2,
RIMS1, SLC9A6, MATR3, ELAVL3, FAIM2, YBX1, PLBD2, EBP, F1SMQ1_PIG, SLC25A14, AZIN1, RAB14, PER1, PPP3CA, TUBA4A, SAT1, DDHD2, ANAPC16, FXYD6, PTOV1, TSPYL1, HNRNPH3, PKP4, YARS1, TSPYL2,
SELENON, ILF3, PDHA1, ARF6, FUNDC1, DYNLL2, BGN, GP1BB, LRP3, PAIP2, IDH3B, MAPK1, CRYM, PRSS55, PCSK2, NPEPPS, CDC42, PRPF8, UBE3A, RANGAP1, MAN2A2, PPME1, IGSF21, POLE3, LOC110261043,
CCNQ, LSM14A, MAP1B, F1S4M2_PIG, MBNL2, HSD17B10, EHD1, LOC110255204, SF3B1, CDK9, NUAK1, SLC25A5, PHYHIP, EPB41L1, SLC6A8, COPS7A, FBXO21, NUB1, ZNF75D, MINK1, RPS4X, F1RTU6_PIG, LGI3, NR1H2, STIP1,
DGKZ, PSIP1, RNPS1, HNRNPD, MGAT3, KCTD4, CAMLG, CD99L2, ATP9A, LRRC4B, TERF2IP, LOC102165761, PDK2, KCNIP3, PAFAH1B2, TAF15, GABRA1, LIN37, MRPL54, CCT3, UBE2O, ENHO, SLC8A2, DERL1, LAMP2,
MORF4L1, CETN2, TNK2, SYNPR, ARRB2, NREP, FEM1B, CDH8, GOT2, ACSL4, CAPRIN1, DCAF8, CDK16, TSPAN7, PNRC1, JAK1, RPL31, IPO9, MGRN1, A0A5G2QDW9_PIG, SPOP, NISCH, PITPNA, SPOCK2, RAP1GDS1,
REEP3, PC, HNRNPAB, ELAVL1, RPL14, LARP6, SLC17A7, IGBP1, CA4, KIDINS220, HNRNPUL1, PPM1A, AAMP, PGBD5, IDS, TMEM167B, PEX19, TCEA1, SRPK2, ZNF664, SNX12, CADM1, MACROH2A1, PABIR2, TXNL1,
PPP1R2, MARCHF6, TARDBP, VMA21, MSL1, SYNDIG1, EIF4H, TMEM132A, TMEM178A, RPL5, MICU1, MAPK4, A0A5G2QKX6_PIG, DLG4, KCNIP4, TAF7, I3L9Z6_PIG, IPO5, ATP2B2, SET, LONP2, CD59, FOSL1, SRSF2, SSB,
MSN, EGLN1, AP3B2, RBM17, SPOCK1, ATF6B, HNRNPH2, LOC100155572, CDIPT, TPM2, ARF5, CADM3, LOC100624590, SPRY2, SCN2B, SUPT5H, MID1IP1, FUS, OTUD5, L1CAM, ANKH, ARPP21, MRC2, POLR2E, NRXN1,
PSMD3, KLHL13, TMEM35A, SNRNP70, SYT12, PVALB, RPL39, PAPOLA, AIP, RBM10, ATG9A, SLC12A5, PCBP2, NAA10, PSMD11, TRAPPC2B, KHSRP, GPR162, SUGCT, SEPTIN3, MCF2L, PRDX5, TBCA, AQP4, COPA,
LOC100521680, CBX4, HMGN3, PPP2R5B, ARX, ARMCX3, DGCR2, REEP5, A0A5G2QCF0_PIG, IGSF8, MAPRE2, CAMSAP1, F1RWB7_PIG, ABCF1, DCTN5, ATP6V1G2, SPTAN1, CNTN1, ANKRD46, NPM1, TBC1D9, ATN1, HTATSF1, LOC100523244, CHTOP,
TTYH3, F1SRB7_PIG, UBA1, DLG2, PRPF19, SH3GLB2, IPO7, ZNF207, KCNJ9, NR1D1, EGR1, TRNP1, CORO1B, SMARCB1, MTSS2, PIK3IP1, FUNDC2, KIAA0408, BTG1, SCAMP1, PPP1CC, PODXL2, NFKBIL1, PRKAG2, WNK2,
LHFPL6, LARP1, ITM2A, AP2A2, APLP2, USP9X, NUDT7, EXOC2, NAP1L2, HDGF, PRKACA, SRSF6, CD151, FKBP4, HP1BP3, RAD23B, RPL10L, HNRNPL, RBM3, RPN2, PAF1, EHMT2, PKIA, NEGR1, ITPR1,
NRBP1, CHGB, PAK1, WTAP, CCDC92, SCN2A, TTYH2, DNER, KLHL9, PTGES2, ID2, ATP6V1A, CRKL, CSNK1A1, TPM1, RUFY3, MAPRE3, PPA1, SLA2, MORF4L2, ANP32A, ALG13, DUSP26, NACA, SCRN1,
USP11, TCP1, MICAL2, FLOT1, HNRNPA0, TOP1, TAGLN3, PRRT2, PIP5K1C, PELI3, DDX3X, SGTA, SON, DDAH1, PRKCG, EXOC7, GNG2, CLCN3, PGK1, CKAP5, DNAJC6, AP3M2, CCNL2, AP1B1, YWHAQ,
BCAP31, RNF145, CCNI2, PPP2R5D, SCN3B, HNRNPR, STX1B, ILF2, WDR13, ATP2B3, TYRO3, RETREG2, UBL7, SERBP1, CNOT7, CD200, NMNAT2, SIK3, DCTN2, S100A16, MAT2A, GGT7, F1RXG7_PIG, KIF21A, IRGQ,
PNCK, DHPS, PEG3, PSMD6, CNKSR2, CHD4, PRMT1, ELL, NCSTN, SRSF3, MAL2, PDCD6IP, PABPC1, USP10, EEF1G, RFC5, EID1, RBMX, EPB41L3, VPS52, LGALS1, PRRT1, VPS11, BOK, SRRT,
USP7, RAB3GAP1, CXXC5, ATP5PF, MKRN1, DCTN1, SH3GL2, BYSL, MSL3, RNF146, TMEM54, DHX30, CDH2, WDR55, NFIA, FXR2, APLN, RBM5, TAB1, RANBP3, ATP1B2, ANOS1-2, SYN2, CREB3, HACD3,
ARHGEF9, ZDHHC9, SMARCA1, KIF3C, PEPD, PJA1, PGP, NAPA, RIPPLY2, CNTFR, SMS, CHRDL1, HNRNPK, MAGED1, TTC22, SV2A, PPFIA3, CDO1, CTNNB1, TCEAL8, GABBR1, G3BP2, ZFAND5, BRD2, PBX2,
PPA2, PGRMC1, CELF3, LOC100737981, KLC1, F1SLI2_PIG, BACE1, PYGM, HYOU1, FZR1, LOC100518170, CADM4, UBE2I, ADD3, FHL1, SERPING1, BCLAF1, NAA60, GOLGA2, NELL2, IGFBP7, AP2A1, PACSIN1, OPTN, GPRASP2,
DNAJB6, ATF4, SAMD14, MAPK8IP3, STX7, SYN1, RAD23A, PRDX4, IDH3G, MRPL53, ARCN1, NAPB, TSC22D1, PQBP1, MCAM, SF3A1, TSC22D3, TPD52, UBXN4, CCDC47, SNAP91, AMPH, RPL13A, KLC2, TMEM47,
SNU13, STK11, AKAP12, PLPPR3, GNL3L, RBM39, NFYC, TMUB2, RUSC1, SMARCA5, CUL1, UTP11, SENP3, A0A287BMT3_PIG, NUMA1, CKMT1A, DDX17, GRIK2, SLITRK2, PPM1G, TTC3, GORASP2, DNAJB2, PGAM2, MAZ,
SEPTIN9, PRRC2B, PDCD4, ATP6AP2, IQSEC2, TRIM3, RAB9A, NUDCD3, YIPF3, ANKMY2, INPP4A, NCAM1, NTM, ALDH3A2, RAB33A, MPP1, GJB1, ZBTB18, TOP2B, EIF3H, FGFR1, ATRX, SYT11, TMEM259, EDF1,
RCAN2, CBX3, GRB2, DNM1, PLS3, POP7, TRIM37, BCR, NRXN2, SSR4, PDZD4, MAP7D2, CSDC2, NAP1L4, ACLY, REEP2, EIF4G1, CAMSAP2, HPCA, ANK3, IKBKG, PRKCE, MAOA, TRIM9, NHERF1,
RBBP4, OXR1, DDX24, WDR45, TRMT112, DVL1, FBXO3, CCT2, ARGLU1, SRSF1, IQSEC3, STRIP1, DLGAP1, GPR37L1, LUC7L3, WASHC5

Genes annotated directly: confidence 1, Aarhus | confidence 2, FAANG (169):
A0A287BKE9_PIG, ABHD3, ABHD4, ACADM, ACBD6, ACP1, AHCYL2, ANLN, APBB2, APC2, ARHGEF12, ARMC1, ASB13, ASRGL1, ATG12, ATP6V1D, AUH, BBS4, BLOC1S2, BRIX1, BUD23, C1orf21, C6H19orf33, CADM2, CAP1,
CBR4, CCDC149, CCDC25, CCSER2, CFAP298, CFI, COMMD1, COMMD3, COPS2, COX19, CPXM2, CYC1, CYSTM1, DLAT, DNAJA3, EI24, ENPP5, ERGIC2, ETF1, ETFA, F1S0K0_PIG, FCGRT, FNDC4, GABARAPL1, GABRA4,
GALM, GALNT1, GLO1, GLRB, GLRX, GMPR, GRAMD1A, GRK3, HSDL2, I3LTW5_PIG, IAH1, IFNGR1, IVD, K7GMK8_PIG, LAMTOR3, LMBRD1, LOC100739561, LPGAT1, LSM3, LXN, M6PR, MAPK9, MAPKAP1, MBD2, MICU3,
MRPL11, MRPL13, MRPL42, MRPL43, MRPL46, MRPL49, MRPS10, MRPS17, MSH4, MSMB, MT1A, MTFR1L, NEK6, NFE2L2, NIFK, NQO1, P2RY12, PAQR3, PCMTD1, PDCD10, PDCL3, PLAT, PLPP1, POLR2H, PPP2R2A,
PPP6C, PRKAG1, PRTFDC1, PSMA3, PSME2, PWP1, R3HDM4, RAB18, RASGEF1B, RBIS, RBP1, RFTN2, RGS7BP, RIMS2, RNF141, RPL15, RPL27A, RSL24D1, RSRC1, SCN1A, SCN4B, SETD7, SFXN5, SKA2, SLC15A2,
SLC24A2, SLC25A17, SLC25A23, SLC30A9, SLC60A1, SMIM11, SNRPC, SNX24, SNX5, SORBS1, SPINK2, SRP9, SS18L2, SUCLG2, SYT2, TAF13, TAF1D, TAGLN2, TANGO2, TBR1, TCP11L1, TIGAR, TMEM141, TMEM144, TMEM14A,
TMEM184C, TMEM254, TMEM258, TPGS2, TST, TTC9, TXNDC12, TXNIP, UBA3, UBALD1, UBE2D4, UNC13C, UQCRC2, UTRN, UXS1, VAMP4, VPS29, ZDHHC20, ZNF326

Genes annotated directly: confidence 0, Aarhus; FAANG (481):
FAH ITPR2 ALKBH2 BAIAP2L1 TAGAP FAM161B NPPA PLAU EREG A0A286ZNZ8_PIG ALOX15 ANKRD2 CCDC122 ENTPD5 TACC3 HPSE2 ZFR2 LMO7 MRNIP ZNF641 RBPMS COL4A3 EDN3 GTF2H2C DOCK2
CD86 BFSP1 ECRG4 ANO6 SLC4A2 VSIG10 CACNG5 HK2 MICAL1 COL14A1 K7GSB8_PIG LOC100627093 CSRNP1 CABYR GRAMD1C UNC93B1 VAV1 MIS18BP1 TSGA10 SHISA2 TCTN3 ZNF461 TRERF1 HYAL3 NUP42
L3MBTL3 RRP8 LCORL LRRC39 PLSCR4 SULT2B1 GFM2 DHODH C2 SLC44A3 HPSE PIK3R5 SHE IPO4 MYOZ2 HAO2 RASGRP3 PROB1 MAN1A1 DOK1 GTF2IRD1 KIF17 LRRC32 ITGA8 TEAD3
SLC45A3 GLYCTK C12orf66 PLEKHH2 CD300LG SDK1 NOTCH2 TMEM44 PML LRRC27 MSH3 GSS BTBD19 SAMD5 LAMC3 DPYD HAP1 LOC100626604 DCLRE1A RECQL5 SP110 GPR52 FRRS1 MX2 A0A5G2QDV5_PIG
BLM IGSF3 WDFY4 FLI1 FAM184B SPIC ELAPOR1 ZBTB7C AURKA R3HDML GCHFR RHPN1 ANKRD34C RBPMS2 GALNTL6 FAM78A RACGAP1 WNT5A EMX2 METTL23 ADRA1A TFEB ESYT3 DNAH9 CAPN3
GRB10 CCM2L ABCA1 CRYBG3 RASAL3 SCN3A TNFRSF11A LYZ RNF135 MAFF IFI44 FZD3 HTR7 C9orf64 NCKAP5 ITPA TBX18 LOC100525346 ITGA9 CSF2RB OPRK1 XIRP2 SLC36A4 STK10 ADPRH
SEC14L5 TNFAIP8 MPST CHI3L1 C17orf80 SMTNL2 F1RJS7_PIG CNTN3 VSTM4 SH3BP2 LDB3 TRIM21 GPR62 SCUBE1 HSPA12B TRAF3IP2 MAS1 NME4 PIBF1 TJAP1 CCL8 ANKRD37 FCGR2B GPAT3 TOX2
ZNF470 LOC100524999 NID2 APTX ZNF18 NWD2 ZWILCH HPS5-2 LOC102166225 FEZ2 LAMB3 GFRA1 SYNE3 ZNF235 CCDC190 FAM114A1 ARMC9 ERAP2 MMRN2 DLX2 FSD1L CDKL1 TCERG1L PPP1R3D PTX3
ZNF782 FPGT DPYSL3 LNX2 TRPC4 PLEKHA7 NEURL2 ANKRD34B WNT7A RARG RTP1 COL5A1 PKN3 ZNF438 PROCA1 P4HA2 ECSCR PXMP4 TNFSF13B LOC100515837 P3H2 ZBTB24 PLAUR GALNT6 DRC12
SLC6A13 SCARF2 LOC100519098 BLNK CCN1 POC1A RBBP8 ETV4 SMKR1 MEGF6 TRIP10 FANCL PRKD2 LRRC46 ROBO3 GPLD1 I3LN83_PIG CFAP210 SH3RF3 C3H16orf96 ATG9B CCDC13 HSPG2 PTPN21 CTSH
CRISPLD1 C1orf53 MAP9 OSBPL10 RBM38 AGBL2 CCDC112 FLVCR2 DCT CREB3L1 PRKG2 ALKBH7 MGAT4C CLEC11A NEDD4 MAP4 CBLB ZDHHC13 CHST11 RIPK4 HOXD1 LSR DYNC2H1 LCP2 HAVCR2
BCL3 TOMM34 MYCN LMOD2 KLHL6 COL11A1 THPO FGF10 IGF2BP2 DLL4 LOC100525275 DYNC2I1 SFT2D2 CCDC34 HDHD5 MYOF CRYBG1 SEMA5A CPT2 CYTH4 C17H20orf96 SLC39A8 METTL25 MRPL51 GHDC
MOV10 TMEM177 GNA15 I3LFU3_PIG ETV6 WDR4 C15orf39 HIC1 KCNE1 TTC39C TCEANC2 MARVELD2 CNMD LSM1 WDR83 SYK CNTN5 KANK4 PAQR9 RIPK3 SYNC THBS3 SCARF1 LZTS1 ADAMTS10
DOCK5 FAP TGFB3 NOL6 PCTPA TRAF1 ANPEP CPED1 SLC12A7 HSPBAP1 RCVRN EIF2AK2 APOBEC3B TF DCLK3 EFS SMAD6 PI4K2B SALL3 TMEM107 PPAT NEIL1 FAM227B PAFAH2 TEX29
EXOSC3 WNT10B TRH GPR63 TP53I13 EFHC1 SLC24A4 KCNJ8 GPC6 RCSD1 PLIN2 CSRNP3 TRIM35 CHST3 KCNMB2 MBOAT2 RAB19 SLC30A6 THBS1 FBP1 ELK3 ATP13A4 SDR42E2 SHQ1 NEK11
TLR4 SNTB1 KIAA1549 USP43 VWA8 RAB27B HTR3A CCDC86 MAP3K20 GRIN2D SH2D6 FAT3 TSKU ARMC2 C8orf48 RBM19 PGM5 SP9 ATP10D CFAP300 ARHGEF15 STING1 SIGIRR LTBP1 TOX
PARP3 C8H4orf50 LOC110255360 EDN1 TMEM140 BATF3 OSR1 INVS SLC16A3 MYOM2 SEMA3D CLDN19 CCDC88C ETNK2 LGR6 CREB3L2 ATP6V1E2 RAD9A TRIM25 ITGAM TRIOBP MMACHC ODAD1 CBR3 EXD3
TNFSF15 CENPW TMEM216 TEP1 TGFBI TLR3 C4orf33 PIK3CD ADAM28 SOX13 EDNRA ZNF503 LOC100517129 OSBPL3 CISH RAI14 TCF7 POLR3G TBX2 ENDOG C1QB RNF41 CARD10 ZFP37 NIPAL2
ACOX2 SKP2 CD55 RCCD1 PTGS1 DNAAF4 ZNF217 TTI1 CROT ADCY4 SLC31A2 PRSS16 NUDT19 EEF2KMT DLL1 KLK1 EPB41L4A CFAP96 TRIM47 CLMN TEX9 NT5DC2 TOM1L1 LRP2BP CHRDL2
LOC100626048 ANKRD16 MYO5B GASK1A SCARA5 THBS2

Genes annotated directly: confidence 0, FAANG (365):
A0A287A6E7_PIG A0A5G2R0P8_PIG AASS ABCC9 ABT1 ACER1 ADAT1 ADCY7 ADGRG6 AFAP1L1 AJUBA ANKRD55 ANXA13 APOA2 APOM ARHGAP15 ARHGAP22 ARHGAP30 ARHGAP42 ARSA ARSG ASB2 ASPN ATP10B AURKB
AZGP1 BACE2 BANF1 BARX2 BCKDHA BCL10 BCO2 BORCS8 BPIFC BTC C11orf74 C17orf67 C19orf38 C3H16orf54 C4orf46 CA13 CA14 CABP7 CALHM2 CALR3 CAVIN2 CBLN4 CCDC141 CCDC148 CCDC158
CCDC171 CCDC198 CCDC24 CCDC68 CCNE2 CD109 CD19 CD37 CD5 CDC14A CDCA7L CDH3 CEACAM16 CEBPB CEL CEP112 CETN1 CFAP161 CFAP206 CFAP251 CFAP263 CFAP299 CHRNA2 CHRNA5 CIDEC
CILP CKMT2 CLHC1 CLSPN CMAH CMKLR2 COL15A1 COL6A1 COL9A1 COMTD1 CPA6 CPLX3 CPNE8 CRACR2B CST6 CSTA CTBS CTNNA3 CTSO CYP4F8 DAPP1 DBF4B DCBLD1 DCDC2 DEMA1
DENND1B DGKH DISC1 DKK2 DLEC1 DMPK DMRTA2 DNAJB13 DNAJC9 DOCK8 DOK2 DRAM1 DRGX DSE DUSP18 E2F1 E2F5 EDDM3B EDEM1 ELK4 EMB ENGASE ENKD1 ENTREP1 ERBB3
ERICH2 EVA1A EXOC3L1 F1RSY2_PIG F1SMH2_PIG FAM110D FAM111B FAM187B FBXL7 FGF18 FHDC1 FMO4 FOXF2 FRMPD1 FYB1 GARIN1A GC GCKR GCNT4 GJC1 GLDN GNLY GPR4 GREB1L GRIP2
GSAP HACD1 HCK HCRTR2 HESX1 HMGB4 HMOX1 HS3ST3A1 HSD3B1 HSPB9 HTRA2 HYAL1 HYCC1 HYKK ICAM1 ID3 IER3 IGSF6 IKBIP INHA INMT INSL3 IRF7 ISM1 ITGA5
ITIH4 ITPR3 KCNH7 KCNH8 KCNJ2 KCNK5 KCNN4 KCTD18 KDELR3 KIAA0825 KLF11 KLF5 KLRK1 LAMA1 LAMA3 LAYN LBP LCN15 LEKR1 LIPC LIPT2 LIX1 LOC100152428 LOC100152566 LOC100515176
LOC100516355 LOC100523789 LOC100620339 LOC100621389-5 LOC100624094 LOC100626318 LOC100737180 LOC102162791 LOC106505010 LOX LPIN3 LRRK1 LYPD4 LYPD6B MANBA MARCO MEIS2 MIOX MLKL MME MMP19 MNDA MNS1 MOB3C MOK
MPV17L MS4A7 MSR1 MUTYH MYLK4 MYO1F MYOZ3 NAPSA NDC1 NDEL1 NES NFE2L3 NGF NKD1 NKX3-1 NLRP3 NMI NPHS1 NPM2 NPR1 NRP2 NUF2 NXPH4 ORC6 OSMR
OVGP1 PARP14 PARP9 PCDH12 PCDH15 PCDH9 PCGF5 PDLIM2 PEBP4 PHLDB2 PIK3R1 PJVK PKP2 PLIN3 PLXNA4 POGLUT2 PPIL6 PRDM5 PRIMA1 PRIMPOL PROCR PRRG2 PRRG4 PTGDR2 PTGES
PTH PTHLH QRFPR RAB30 RAB37 RAC2 RAD18 RASSF4 RDH12 REEP4 RERGL RHCE RSPH14 RSPH3 RSPH9 RUNX2 S100A8 S1PR2 S1PR3 SCAI SCIMP SCNN1D SERPINA3-2 SFTPB SGCG
SGSH SHLD2 SIRPB2 SLC25A19 SLC2A5 SLC35F4 SLC38A6 SLC38A9 SLC46A1 SLC66A2 SLC8B1 SOCS1 SOCS3 SOX10 SOX6 SPATA6 SPHK1 STAB1 STAP1 STAP2 STC2 STK32B STPG1 SYNDIG1L TAF4B
TAFA4 TBX3 TCP11 TEAD1 TEAD2 TEKTL1 TEX26 TGIF1 THSD4 TICAM1 TICAM2 TLR1 TLR2 TMCC3 TMCO4 TMEM17 TMTC1 TNFRSF12A TNP2 TRAF3IP3 TTC29 TTC39A TUBE1 TXNDC5 UBD
UBE3D UNC5D UPP1 USHBP1 VARS1 WDR27 ZDHHC6 ZFAND1 ZNF114 ZNF471 ZNF570 ZNF792 ZNF821 ZPBP ZRANB3

Genes annotated directly: confidence 2, Aarhus | confidence 1, FAANG (319):
A0A287BKK9_PIG, AAMDC, ABHD14A, ABI1, ACAA1, ACBD5, ACKR1, ACTA1, ACTA2, ADCY5, ADGRG1, ADHFE1, AGAP1, AK4, AK8, AKAP5, AKAP6, ALB, ALKBH6, ANAPC15, ANXA2, ARG2, ARHGAP23, ARSB, ASPDH,
B4GALT2, B4GALT5, BABAM2, BACC1, BAIAP2, BMPR1B, C14orf119, C19orf12, C1orf198, C1QL3, C5orf30, C7orf50, CACNB1, CACNG8, CAMK1, CAMKK1, CARTPT, CAVIN3, CBR1, CCKBR, CCND2, CCP110, CD9, CDC123, CDH11,
CDH13, CELF2, CEP170B, CHID1, CHP1, CIAO1, CISD2, CLIC4, CLIP2, CLN8, CMPK1, CMTM5, COA4, CPD, CREG1, CYP51A1, DACT3, DLGAP4, DLST, DNAAF10, DNAJB1, DNAJB5, DNAJB9, DNM2, DPF1,
ECSIT, EEF1D, EHBP1, EIF4A1, ELFN2, EMC10, EMC4, EMC7, ENO3, EVI5L, EZR, F1SQI2_PIG, FA2H, FAAH, FAM171A2, FAM181B, FBLL1, FBXO31, FBXO41, FGD4, FGFR2, FGFR3, FGL2, FHIP1B, FJX1,
FLOT2, FMNL2, FN3K, FOLR1, FOSL2, GABRB3, GADD45GIP1, GAS2L1, GATC, GBA1, GDA, GGACT, GIMAP4, GLRX5, GLTP, GNA11, GNL1, GPATCH4, GPD1, GPR17, GRHPR, GRM5, GSTZ1, H2AX, HADH,
HAGHL, HAPLN2, HDHD2, HES6, HIP1R, HMG20A, HMGCR, HS6ST3, HSD17B8, HSPA12A, IAPP, ID4, IL17RA, IL33, IL34, IMP3, INKA2, INSYN1, ISG12(A), ITPK1, JAKMIP1, JTB, KBTBD11, KCNA1, KCNG1,
KCNQ5, KCNV1, KCTD1, KCTD17, KLHL12, KLHL25, KPNA1, LAMTOR2, LIAT1, LITAF, LLPH, LMF1, LMTK1, LMTK2, LOC100153925, LOC100624559, LPAR1, LRATD1, LY6H, MAP6, MAP7D1, MARK1, MARS1, MAST3, MCL1,
MDP1, ME3, MICU2, MPP2, MRPL38, MRPL4, MRPS25, MRPS34, MRTFB, MVB12B, MX1, MYADM, MYH11, MYL11, MYRF, NACC1, NARF, NDUFAF3, NDUFV3, NELFE, NEURL1, NF2, NICOL1, NIPAL3, NKAIN2,
NPTX2, NQO2, NUDT14, NUDT16L1, NUTF2, NYAP1, ORMDL3, PAM16, PANK2, PCDH1, PCDH10, PCM1, PCP4L1, PCSK6, PDE1B, PDE4B, PELP1, PET100, PGD, PHB1, PHF24, PHLPP1, PICALM, PICK1, PIP4K2C,
PMEPA1, PNPLA6, PNPO, PODXL, POLR2D, POLR3K, POU3F3, PPP1R1A, PPP1R26, PPP1R7, PRKAR2B, PSMC2, PSMD1, PYCR2, RALA, RAP1A, RASGEF1A, RBM42, REXO2, RGCC, RND1, RNF170, RNF6, RPP21, RTKN,
RTN4R, RXRB, SBF1, SDC2, SEC14L1, SEC61A2, SEC63, SELENOS, SERPINH1, SERTM1, SH3BGR, SIN3B, SLC25A1, SLC32A1, SLC35F1, SLC44A1, SLC6A11, SMAP1, SMIM15, SMOC1, SMPD1, SNPH, SNX1, SNX17, SOBP,
SPG7, SPR, SPRYD7, ST6GALNAC6, STRADB, STUM, SYS1, SYT17, TAC1, TADA3, TAFA1, TAGLN, TAMALIN, TCF25, TESC, TEX261, TFAM, TIMP3, TM7SF2, TMEM127, TMEM158, TMEM203, TMEM278, TNIP1, TNNC2,
TP53BP2, TPPP3, TPT1, TSPAN17, TTC7B, TTC9C, TTYH1, UBQLN4, UNC13A, VAMP1, VAT1, VGLL4, VPS51, VSIR, VWA1, ZFAND6, ZFYVE27, ZNHIT6, ZNRD2

Genes annotated directly: confidence 0, Aarhus | confidence 1, FAANG (297):
A4GALT, ABCD2, ABCG2A, ACER2, ADAMTS3, ADAP2, ADGRA2, ADGRL4, AGTRAP, AGXT2, ALKBH8, ALOX5, AMPD3, ANAPC10, ANGPT2, ANKRD49, ANTXR2, ARF3, ARHGAP27, ARHGEF17, ARID5A, ASPA, ATP10A, ATP23, B3GNT3,
BBOX1, BCAT1, BDH2, BIN3, BMP5, BST1, C11orf80, C1orf210, C2orf88, C9orf116, CALCRL, CAPS2, CASP1, CBX5, CCDC146, CCDC191, CCDC62, CCR10, CD58, CDC14B, CDC26, CDK15, CDK5RAP2, CDKN2C, CENPP,
CFAP126, CFB, CHAF1A, CHD1L, CLCA2, CLCN2, CNN2, COL5A3, COMMD6, COQ10A, COX16, CPAP, CRELD2, CRSP-2, CRYBB2, CUTC, CYTL1, DBNDD2, DCAF12, DCAF4, DDR2, DDX10, DHFR, DNAI1, DNAJC5B,
DPY19L1, DTWD1, EARS2, ECHDC2, EFCAB11, EFL1, ELOVL1, ENPP4, ENTREP2, EOGT, ERAP1, ERBB4, ERC2, ERG, EVI2B, F2R, F2RL2, FAM229B, FANK1, FASTKD2, FASTKD3, FBXL12, FBXO48, FCF1, FER,
FGR, FIZ1, FKBPL, FRS3, GALK2, GATA2, GDAP2, GJA9, GJD2, GNA14, GPATCH2, GRB14, GRIP1, GSTA1, GUCY1A2, GULP1, HCST, HEBP2, HEPACAM2, HERC4, HEY2, HHATL, HMBS, HR, IFI30,
IFITM1, IFRD2, IFT25, IFT27, IFT74, IL1R1, IL6R, INPP5D, INTS7, IPPK, IQCB1, K7GRN6_PIG, KANK1, KANK3, KATNBL1, KCNAB2, KCNE3, KCNH4, KCTD9, KHDRBS2, KIF16B, KLHDC8B, KLHL41, KREMEN1, LAMA4,
LHX6, LINS1, LOC100152536, LOC100736929, LOC100738134, LOC110259374, LSM11, LYPLAL1, MARCHF3, MCC, MCPH1, MCUB, MCUR1, METTL18, MFSD8, MIX23, MRAP2, MRO, MTAP, MTR, MYC, NAA35, NAALAD2, NABP1, NAGPA,
NARS2, NECTIN3, NEK3, NME5, NOSTRIN, NRP1, NSMAF, NSUN3, NTNG1, NUFIP1, OLFML2A, OMD, P2RY14, PACRGL, PARP11, PDE4A, PDIA5, PEAR1, PEX7, PHYHD1, PIH1D2, PIPOX, POGLUT3, POLI, POT1,
POU2AF3, PRDM4, PRKCH, PRKD3, PSPH, PSRC1, PTER, PTH1R, PUS7L, RAB11FIP5, RAB29, RAD51B, RARRES1, RASGRP2, RAVER2, RBM45, RECK, RESF1, RGR, RHBDL3, RHNO1, RHOJ, RIOK2, RNF180, RNF25,
RNLS, ROBO4, RPP40, SAMSN1, SCIN, SDS, SEC22A, SEMA3E, SFTPA1, SFTPC, SGCD, SGK3, SIRAL1, SIRT4, SLC17A6, SLC25A24, SLC27A3, SLC29A3, SLC29A4, SLC35A3, SLC35B3, SLC39A11, SLC46A3, SLC6A12, SNAP23,
SNCAIP, SPA17, SPATA2L, SREK1IP1, SRP14, ST3GAL4, STARD13, STOM, STRA6, SYNJ2, SYT16, TAF6L, TAMM41, TARS3, TATDN3, TAX1BP3, TBCK, TCF7L2, TDG, THG1L, TINAGL1, TMEM220, TMEM231, TMEM234, TMEM273,
TOX3, TPK1, TRMT11, TRMT5, TSPAN12, USB1, VAC14, VTI1A, WARS2, WDR31, WDR70, WFDC1, WNT2, WWC2, XPR1, ZFP14, ZNF180, ZNF366, ZNF383, ZNF410, ZNF524, ZNF583

Genes annotated directly: confidence 2, Aarhus | confidence 3, FAANG (14):
- DYNLRB1 (dynein light chain roadblock-type 1)
- LDHB (lactate dehydrogenase B)
- MDH1 (malate dehydrogenase 1)
- RPL10A (ribosomal protein L10a)
- RPL11 (ribosomal protein L11)
- RPL12 (ribosomal protein L12)
- RPL17-C18orf32
- RPL26 (ribosomal protein L26)
- RPL27 (ribosomal protein L27)
- RPL4 (ribosomal protein L4)
- RPLP1 (ribosomal protein lateral stalk subunit P1)
- RPS18 (ribosomal protein S18)
- RPS23 (ribosomal protein S23)
- RPS29 (ribosomal protein S29)

Genes annotated directly: confidence 3, Aarhus; FAANG (56):
- RPL6 (ribosomal protein L6)
- RPLP2 (ribosomal protein lateral stalk subunit P2)
- RPS12 (ribosomal protein S12)
- APP (amyloid beta precursor protein)
- CLU (clusterin)
- SOD1 (superoxide dismutase 1)
- S100A1 (S100 calcium binding protein A1)
- RPS8 (ribosomal protein S8)
- FTH1 (ferritin heavy chain 1)
- HSP90AA1 (heat shock protein 90 alpha family class A member 1)
- COX7A2 (cytochrome c oxidase subunit 7A2)
- GAPDH (glyceraldehyde-3-phosphate dehydrogenase)
- EEF1A1 (eukaryotic translation elongation factor 1 alpha 1)
- CFL1 (cofilin 1)
- YWHAH (tyrosine 3-monooxygenase/tryptophan 5-monooxygenase activation protein eta)
- RPL19 (ribosomal protein L19)
- CALM3 (calmodulin 3)
- A0A5G2QBT0_PIG
- GNAS (GNAS complex locus)
- STMN1 (stathmin 1)
- RPS20 (ribosomal protein S20)
- FAU (FAU ubiquitin like and ribosomal protein S30 fusion)
- RPS27 (ribosomal protein S27)
- APOE (apolipoprotein E)
- RPS28 (ribosomal protein S28)
- CAMK2N1 (calcium/calmodulin dependent protein kinase II inhibitor 1)
- ACTB (actin beta)
- RPS25 (ribosomal protein S25)
- MT3 (metallothionein 3)
- CPE (carboxypeptidase E)
- RPL24 (ribosomal protein L24)
- ACTG1 (actin gamma 1)
- RPS27A (ribosomal protein S27a)
- TPI1 (triosephosphate isomerase 1)
- RPL34 (ribosomal protein L34)
- GFAP (glial fibrillary acidic protein)
- CCK (cholecystokinin)
- DYNLL1 (dynein light chain LC8-type 1)
- ATP6V0C (ATPase H+ transporting V0 subunit c)
- SNAP25 (synaptosome associated protein 25)
- COXFA4 (cytochrome c oxidase associated subunit FA4)
- FTL (ferritin light chain)
- PPIA (peptidylprolyl isomerase A)
- EEF2 (eukaryotic translation elongation factor 2)
- RPS24 (ribosomal protein S24)
- ATP1B1 (ATPase Na+/K+ transporting subunit beta 1)
- NRSN1 (neurensin 1)
- UBB (ubiquitin B)
- PEA15 (proliferation and apoptosis adaptor protein 15)
- TUBA1A (tubulin alpha 1a)
- PKM (pyruvate kinase M1/2)
- RPL37A (ribosomal protein L37a)
- SPARCL1 (SPARC like 1)
- RPS7 (ribosomal protein S7)
- GLUL (glutamate-ammonia ligase)
- CST3 (cystatin C)

Genes annotated directly: confidence 3, Aarhus (23):
- A0A287AW63_PIG
- ABHD16A (abhydrolase domain containing 16A, phospholipase)
- ALDOC (aldolase, fructose-bisphosphate C)
- ATP1A1 (ATPase Na+/K+ transporting subunit alpha 1)
- BEX1 (brain expressed X-linked 1)
- BEX3 (brain expressed X-linked 3)
- COX7B (cytochrome c oxidase subunit 7B)
- EIF4A2 (eukaryotic translation initiation factor 4A2)
- F1RNZ2_PIG
- GDI1 (GDP dissociation inhibitor 1)
- GPM6A (glycoprotein M6A)
- GPM6B (glycoprotein M6B)
- ITM2B (integral membrane protein 2B)
- OAZ1 (ornithine decarboxylase antizyme 1)
- PCSK1N (proprotein convertase subtilisin/kexin type 1 inhibitor)
- PLP1 (proteolipid protein 1)
- RPL23A (ribosomal protein L23a)
- RPS3 (ribosomal protein S3)
- STMN2 (stathmin 2)
- SYP (synaptophysin)
- TMSB4X (thymosin beta 4 X-linked)
- VSNL1 (visinin like 1)
- Z4YP56_PIG

Genes annotated directly: confidence 3, Aarhus | confidence 2, FAANG (34):
- BBLN (bublin coiled coil protein)
- ZNF706 (zinc finger protein 706)
- THY1 (Thy-1 cell surface antigen)
- RPL8 (ribosomal protein L8)
- AP2M1 (adaptor related protein complex 2 subunit mu 1)
- UCHL1 (ubiquitin C-terminal hydrolase L1)
- FBXL16 (F-box and leucine rich repeat protein 16)
- APOD (apolipoprotein D)
- BRK1 (BRICK1 subunit of SCAR/WAVE actin nucleating complex)
- YWHAZ (tyrosine 3-monooxygenase/tryptophan 5-monooxygenase activation protein zeta)
- BASP1 (brain abundant membrane attached signal protein 1)
- ENC1 (ectodermal-neural cortex 1)
- PGAM1 (phosphoglycerate mutase 1)
- GAP43 (growth associated protein 43)
- MIF (macrophage migration inhibitory factor)
- PFN2 (profilin 2)
- NEDD8 (NEDD8 ubiquitin like modifier)
- ELOB (elongin B)
- PLD3 (phospholipase D family member 3)
- SLC1A3 (solute carrier family 1 member 3)
- CLSTN1 (calsyntenin 1)
- APLP1 (amyloid beta precursor like protein 1)
- ATP5F1E (ATP synthase F1 subunit epsilon)
- SPARC (secreted protein acidic and cysteine rich)
- RPL38 (ribosomal protein L38)
- PSAP (prosaposin)
- CALM1 (calmodulin 1)
- CTXN1 (cortexin 1)
- TF-2
- GPX4 (glutathione peroxidase 4)
- ATP5F1B (ATP synthase F1 subunit beta)
- LOC100621287
- ATP5MK (ATP synthase membrane subunit k)
- FKBP2 (FKBP prolyl isomerase 2)

Genes annotated directly: confidence 2, FAANG (77):
FIS1, EML2, UBL5, SNRPN, TMEM50A, ZGPAT, NAPG, UBE2V2, HNRNPC, GTF2F2, NDRG2, RPA3, BRSK1, RHBDD2, ATOX1, DCLK1, PTMA, AKTIP, DOC2A, CHMP2A, TOMM6, TMBIM6, RB1CC1, ING1, CAMK2A,
DBN1, NDUFB4, VDAC2, PPP3R1, PSMB1, ANAPC11, LOC100624077, ARL6IP1, LANCL1, EVL, PNRC2, RPL37, DYNC1LI2, ETFRF1, SDHA, SLIRP, GRAMD2B, RPL7, YPEL3, AGPAT3, CAPN2, ARL5A, RNASE1, AGAP2, FNTA,
NDUFB10, DLGAP3, CDC34, BMERB1, MRPS15, PDXK, VPS35, MARF1, EIF6, NAA38, ETV5, ZCCHC24, PSMD7, NTPCR, CSTB, SCG2, PHYH, FBXW7, NTAN1, PSMB3, MRPL45, TPPP, AP1S1, SRSF5, SCRG1,
ABHD12, BABAM1

Genes annotated directly: confidence 2, Aarhus | confidence 0, FAANG (12):
S100A11 PMPCB LOC100519675 LOC100519366 LOC100523526 LOC100623742 SLC8A1 TVP23A MYH7 HSD3B7 LOC100739087 MYL1

Genes annotated directly: confidence 3, FAANG (12):
- LOC110258323
- NDFIP1 (Nedd4 family interacting protein 1)
- RPL23 (ribosomal protein L23)
- RPS2 (ribosomal protein S2)
- ND1 (NADH dehydrogenase subunit 1)
- MBP (myelin basic protein)
- ND6 (NADH dehydrogenase subunit 6)
- CKB (creatine kinase B)
- ND3 (NADH dehydrogenase subunit 3)
- CYTB (cytochrome b)
- ND2 (NADH dehydrogenase subunit 2)
- ND5 (NADH dehydrogenase subunit 5)

Term: frontal lobe
Front part of the brain, involved in planning, organizing, problem solving, selective attention, personality and a variety of higher cognitive functions including behavior and emotions.
Identifier: BTO:0000484
Parent terms: part of cerebral lobe
Child terms with annotated genes: olfactory lobe (9943); prefrontal cortex (8665)
